protein-arginine omega-N monomethyltransferase activity
Macaca mulatta, Gene Ontology annotations

Catalysis of the addition of a methyl group to either of the unmethylated terminal nitrogen atoms (also called omega nitrogen) in peptidyl-arginine to form an omega-N-G-monomethylated arginine residue. The reaction is S-adenosyl-L-methionine + [protein]-L-arginine = S-adenosyl-L-homocysteine + [protein]-Nomega-methyl-L-arginine.

Identifier: GO:0035241
Synonyms: protein arginine omega-N monomethylase activity
Parent terms: is a protein-arginine N-methyltransferase activity
Aspect: molecular function
Evidence codes: IBA biological aspect of ancestor; IEA electronic annotation

Genes annotated directly (5):
- PRMT8 (protein arginine methyltransferase 8): enables, IBA; IEA
- PRMT1 (protein arginine methyltransferase 1): enables, IEA; IBA
- PRMT7 (protein arginine methyltransferase 7): enables, IEA
- A0A1D5RB22: enables, IBA; IEA
- PRMT6 (protein arginine methyltransferase 6): enables, IEA
